Organism: Rattus norvegicus
Source: Rat Genome Database disease ontology annotations
Evidence codes: ISO sequence orthology

Genes annotated directly (1):
- Nrros (negative regulator of reactive oxygen species): ISO from OMIM; ISO from ClinVar PMID:25741868

Disease: SEIZURES, EARLY-ONSET, WITH NEURODEGENERATION AND BRAIN CALCIFICATIONS
An autosomal recessive encephalopathy characterized by onset of refractory seizures in the first year of life. Affected individuals show significant and progressive developmental regression associated with seizure onset. Features include hypotonia, peripheral spasticity, poor eye contact, and absent speech. Brain imaging shows cerebral atrophy, loss of white matter, and punctate calcification.
Identifier: DOID:9006016
Synonyms: early-onset seizures with neurodegeneration and brain calcifications; SENEBAC
Parent terms: is a neurodegenerative disease; is a epilepsy
